regulation of actin cytoskeleton organization
Danio rerio, ZFIN single-gene phenotypes, by affected structure or process

Any process that modulates the frequency, rate or extent of the formation, arrangement of constituent parts, or disassembly of cytoskeletal structures comprising actin filaments and their associated proteins.

Identifier: GO:0032956
Synonyms: regulation of actin cytoskeleton organisation
Parent terms: is a regulation of actin filament-based process; is a regulation of cytoskeleton organization
Regulates: regulates actin cytoskeleton organization
Aspect: biological process

Genes whose perturbation gives this phenotype (2):
- add3a (adducin 3 (gamma) a): (decreased process quality) WT + MO1-add3a ZDB-PUB-100518-4
- dre-mir-143-1 (microRNA 143-1): (decreased process quality) WT + MO1-dre-mir-143-1 ZDB-PUB-100518-4
